Organism: Homo sapiens
Source: Harmonizome dataset NURSA Protein-Protein Interactions
Set type: interacting protein
Association: protein-protein associations by co-occurrence of proteins in complexes recovered using IP-MS
Measurement: protein complex by immuno-precipitation followed by mass spectrometry

Genes (3):
TUBA3C, H2BC17, PRICKLE4

Gene set: TPR
translocated promoter region, nuclear basket protein. This gene encodes a large coiled-coil protein that forms intranuclear filaments attached to the inner surface of nuclear pore complexes (NPCs). The protein directly interacts with several components of the NPC. It is required for the nuclear export of mRNAs and some proteins. Oncogenic fusions of the 5' end of this gene with several different kinase genes occur in some neoplasias. [provided by RefSeq, Jul 2008] (NCBI Entrez Gene Database, 7175)
Link: http://www.ncbi.nlm.nih.gov/gene/7175
